microRNA set: protein stearoylation (GO:0140438)
Species: Homo sapiens
Database: miEAA, GO Annotations indirect mature

microRNAs (36):
hsa-miR-8073, hsa-miR-4710, hsa-miR-143-5p, hsa-miR-759, hsa-miR-4668-3p, hsa-miR-1294, hsa-miR-657, hsa-miR-625-5p, hsa-miR-125a-3p, hsa-miR-152-3p, hsa-miR-198, hsa-miR-17-3p, hsa-miR-1205, hsa-miR-525-5p, hsa-miR-155-3p, hsa-miR-148a-3p, hsa-miR-648, hsa-miR-186-5p, hsa-miR-4686, hsa-miR-221-5p, hsa-miR-3158-5p, hsa-miR-6795-5p, hsa-miR-520a-5p, hsa-miR-1184, hsa-miR-3944-5p,
hsa-miR-31-5p, hsa-miR-6887-5p, hsa-miR-6499-3p, hsa-miR-3665, hsa-miR-574-5p, hsa-miR-8059, hsa-miR-19b-1-5p, hsa-miR-148b-3p, hsa-miR-4471, hsa-miR-3128, hsa-miR-6809-5p
